mitotic cytokinetic process
Rattus norvegicus, Gene Ontology annotations

Any cytokinetic process that is involved in mitotic cell cycle.

Identifier: GO:1902410
Parent terms: is a cytokinetic process; is a mitotic cell cycle process; part of mitotic cytokinesis
Child terms with annotated genes: midbody abscission (24); assembly of actomyosin apparatus involved in mitotic cytokinesis (2); mitotic cleavage furrow formation (2); mitotic cleavage furrow ingression (1)
Aspect: biological process
Evidence codes: IBA biological aspect of ancestor; IEA electronic annotation; ISO sequence orthology; ISS sequence or structural similarity

Genes annotated directly (2):
- Cntrob (centrobin, centriole duplication and spindle assembly protein): involved in, ISO
- Klhdc8b (kelch domain containing 8B): involved in, ISS; IBA; IEA; ISO

Further genes annotated to more specific terms (29):
Arf1, Rhoa, Aurkb, Chmp4c, Zfyve19, Vps4b, Chmp3, Mtmr3, Chmp2b, Ist1, Chmp1b, Chmp7, Chmp4b, Mitd1, Chmp5, Plk1, Vps4a, Chmp2a, Pdcd6ip, Iqgap3, Chmp1a, Ube2m, Kif20a, Mtmr4, Stx2,
Chmp6, Cep55, Iqgap2, Spart
